GO term: negative regulation of defecation
Species: Homo sapiens
Database: Gene Ontology annotations
Description: Any process that stops, prevents or reduces the frequency, rate or extent of defecation.
Identifier: GO:2000293
Parent terms: is a negative regulation of secretion; is a negative regulation of digestive system process; is a regulation of defecation
Regulates: negatively regulates defecation
Aspect: biological process
Evidence codes: IEA electronic annotation

Genes annotated directly (1):
- NPSR1 (neuropeptide S receptor 1): involved in, IEA
